Gene set: PMC2903975__F1
Species: Homo sapiens
Database: Harmonizome dataset PFOCR Pathway Figure Associations 2023
Description: TLR signalling pathways: All TLRs except TLR3 share a common initial signalling pathway through MyD88 to the IRAK1/2/4TRAF6 complex (Pathway Figure Optical Character Recognition, )
Study: PMC2903975
Link: https://pfocr.wikipathways.org/figures/PMC2903975__F1.html
Set type: pathway

Genes (18):
TAB2, IRAK4, TLR6, TRAF6, TLR4, IRF3, TLR2, IRF7, TLR1, TLR9, TIRAP, TLR8, TLR7, TRAF3, TLR5, TLR3, MYD88, IRAK2
